# regulation of neurotransmitter receptor localization to postsynaptic specialization membrane

Organism: Drosophila melanogaster
Source: Gene Ontology annotations
Aspect: biological process
Evidence codes: IDA direct assay; IMP mutant phenotype

Any process that modulates the frequency, rate or extent of neurotransmitter receptor localization to postsynaptic specialization membrane.

Genes annotated directly (1):
- Pak (p21-activated kinase): involved in, IDA (occurs in neuromuscular junction) PMID:15295021; IMP (occurs in neuromuscular junction) PMID:15295021

Identifier: GO:0098696
Parent terms: is a regulation of biological quality; is a regulation of protein localization to synapse; is a regulation of receptor localization to synapse; is a regulation of protein localization to cell periphery; is a regulation of protein localization to membrane
Regulates: regulates neurotransmitter receptor localization to postsynaptic specialization membrane
